oxidative RNA demethylase activity
Escherichia coli K-12, Gene Ontology annotations

Catalysis of the removal of a methyl group from one or more nucleosides within a RNA molecule involving the oxidation (i.e. electron loss) of one or more atoms.

Identifier: GO:0035515
Synonyms: 2-oxoglutarate-dependent RNA demethylase
Parent terms: is a 2-oxoglutarate-dependent dioxygenase activity; is a demethylase activity; is a catalytic activity, acting on RNA
Aspect: molecular function
Evidence codes: IBA biological aspect of ancestor; IDA direct assay

Genes annotated directly (1):
- alkB (DNA oxidative demethylase): enables, IDA PMID:12594517; IBA
